Organism: Homo sapiens
Source: ChEA3 tissue library, innate immunity
Content: genes co-expressed with the factor in samples of this tissue

Co-expressed genes (300):
KCNA1, DES, DIO3, SERPINA3, TNC, THBS2, RTL1, SFRP2, NEFM, DLK1, MEOX1, KRT75, PPP1R14C, HAP1, PAQR9, KCNG1, CHRDL2, GPC1, COL6A2, CRTAC1, VGLL2, GPR158, PDLIM3, PYGB, DNAH5,
NGEF, RNF19A, LOXL2, MAMDC2, F2RL1, REXO1L11P, WNT9A, GRK5, WEE1, DCBLD2, SLC44A5, RP11-1118M6.2, ERRFI1, ZNF469, MYO3A, AMPH, EML1, ADRA1B, BDKRB2, MEST, COL4A1, GARIN5B, GDF11, NTN1, RP11-589F5.4,
E2F7, SLIT2, AC009237.17, AC009238.7, IL11, MAFA, DRC9, TPST2, AHNAK2, CPXM1, SEMA3G, DGKI, PWWP3B, ARL4C, SSTR5, KIAA1217, AC114814.2, CASP3, BEGAIN, PIRT, SNAI2, ZP4, TMEM278, CHST8, SPSB4,
PDE8B, AC084121.14, SEC14L2, ADAMTS1, GPS2, C22orf23, BMERB1, COL7A1, RP11-447L10.1, APCDD1L, CCN3, AKAP12, GRIN2A, AC093787.1, AC006328.1, AC012005.2, COL22A1, SVIL, GALNT17, FSIP1, NGFR, BMP5, HCFC2P1, TCEAL9, ULBP3,
CHSY3, PPP4R4, SPEM1, SLC44A3, PDP1, CHRNA7, COL6A1, SEMA3E, TMEM132B, FAM114A1, ADAM12, BACE2, SLC6A8, OTOS, FAM222A, ADAMTS16, PXYLP1, PTPRH, LNX1, COL4A2, WASL, DST, TRNP1, SERPINE1, SLC10A6,
GPR101, DSEL, CAPN5, RP1-152L7.5, ULBP1, AC243734.1, PGM2L1, ADAMTS4, GAP43, RP11-1415C14.4, FGFR3, IGF1R, FLNC, LAMC1, HMGN2P39, PCBP3, CCDC166, EHD2, MYH7, GPC6, MXRA5, CNOT12, CAMK2N1, PDLIM1, SRPX2,
RP11-307N16.6, ACOT12, CHPF, RP11-529A4.4, SYNPO, CAV1, NPTXR, PLEKHA4, CEMIP, KITLG, TRIO, AC023908.1, NKX1-2, ARHGAP29, JAG1, PAQR3, TGFB3, SYTL5, PERP, RP11-374M1.10, NETO1, ARRDC3, SRP54, KCNC1, GOLGA3,
RP11-815J4.6, NPTX2, IGF2BP2, PLK5, CD276, CLDN6, RP11-341G5.2, IFFO2, PTK2, NPTX1, ZNF474, MEIS3, SLC22A23, PANX2, SORBS2, OR7E96P, CCDC110, RP11-252C24.2, DIP2C, CHGA, SLC25A18, MICAL3, RP1-290F12.3, SYNM, LINC02881,
SUCO, C20orf141, GSC, TSPAN9, GFPT2, SPRED3, LMNA, ART5, RALGAPB, CIZ1, RPE65, DAPK3, FBLN2, ZCCHC12, LOXL1, TNXB, DNAJB2, SERINC5, SYTL4, PAPPA2, TRIM24, RGS3, EDIL3, LRRC73, PLCD3,
CDHR1, GALNT10, P4HA2, P3H4, CCND1, CPA4, CALU, KIAA0319, NACAD, MEDAG, NSMF, INPP5J, AC009237.10, PLPP4, AQP1, DDR1, AC111200.7, LPCAT2BP, S100A16, RP11-566F5.2, TXNDC16, VGLL4, CRYBA4, MEGF11, PTGES,
SUGT1, TMEM263, TMOD1, ECI2, PIEZO2, HS3ST3A1, B3GALT1, SKP1, BAIAP2, TPPP, PCDHB7, GOLIM4, ATP1B2, GUCY1A2, RP11-290H9.2, FZD10, SOD1, OSMR, FBXO32, DCDC2, ELN, COL5A2, COL13A1, MYO1B, NKD1,
SHC2, POFUT2, GNG12, C10orf90, C1orf198, KCNN3, FNDC4, CNTROB, PAK6, CXCL12, RDX, CLIP2, RP11-603J24.7, ACAP3, LIF, FAM47E-STBD1, ZNRF4, INPP5A, FAM149A, TPPP3, ARSJ, ZDHHC11, BEND6, EXTL3, MKRN4P

Transcription factor: NR0B1 (nuclear receptor subfamily 0 group B member 1)
